Organism: Homo sapiens
Source: miEAA, miRTarBase mature

microRNAs (1):
- hsa-miR-100-5p

microRNA set: FBXL15
